LRRC57
Homo sapiens, miEAA, NPInter mature

microRNAs (2):
hsa-miR-4782-5p, hsa-miR-877-3p
